Organism: Homo sapiens
Source: Harmonizome dataset GeneRIF Biological Term Annotations
Set type: biological term
Association: gene-biological term associations from literature-supported statements describing functions of genes
Measurement: association by literature curation

Genes (391):
ABCC2, ABL1, ACE, ACP2, ACP3, ADAR, ADARB1, ADCYAP1, ADCYAP1R1, ADH1B, ADORA2A, ADRB2, AFDN, AGXT, AIRE, AKAP13, AKT1, AKT2, ALDH2, ALPL, AMH, ANP32A, AOX1, APAF1, APEX1,
ARF4, ARFGAP1, ARRB1, AS3MT, ASH2L, ATM, AVPR1A, BAIAP2, BAX, BCL2, BCL6, BCR, BCS1L, BDNF, BRCA1, BST2, CABIN1, CAMK4, CAMP, CANT1, CAPN2, CASP1, CASP3, CASP6, CASR,
CAV1, CCL2, CCNB1, CCNT1, CCR2, CCS, CD28, CD40LG, CDC25C, CDC34, CDC42, CDH1, CDK1, CDK4, CDK7, CDK9, CDKN1A, CFB, CFD, CFI, CFL1, CHD6, CHRM2, CHUK, CNR1,
CRB2, CRYAA, CRYBA1, CSE1L, CSF1R, CSNK2A1, CSNK2B, CTCF, CTNNB1, CTSH, CX3CL1, CXCR4, CYP27B1, CYP2C9, CYP2D6, DGKD, DNAJC5, DNASE1L3, DNMT3A, DNMT3B, DNMT3L, DPF3, DUSP11, DUSP26, DUSP5,
ECE1, EDN1, EDNRA, EGF, EGFR, EIF2AK2, EIF3F, EPHB2, EPHB3, ERBB2, ERBB3, ERBB4, ESCO1, F2, F2RL1, F2RL2, F3, F5, F7, FANCM, FAS, FES, FGF9, FLT1, FNBP1L,
FOLH1, FOXF1, FOXM1, FOXO3, FSHR, FTO, G6PD, GAK, GALK1, GAST, GATA4, GATA6, GBF1, GDF2, GDF5, GH1, GHR, GHRL, GIP, GLTP, GLTPP1, GNAS, GRK4, GRM1, GSK3B,
GSTM1, GSTP1, GTF2B, H1-2, H2AX, HCAR2, HGF, HLA-DRA, HMBS, HMOX2, HNF1A, HNRNPA1, HNRNPA2B1, HNRNPU, HPRT1, HRAS, HRH3, HSD11B1, HSD11B2, HSD17B10, HSF1, HSP90AA1, HSPA4, HSPA8, HTRA1,
HTRA2, ICAM1, IDO1, IGF1R, IGF2R, IL10, IL12A, IL12B, IL15, IL17A, IL18, IL18BP, IL2, IL23A, IL33R, IL6ST, IL7, INS, IRAK1, ISG15, ITCH, ITGA2B, ITGA4, ITGA5, ITGAL,
ITGAM, ITGB1, ITGB2, ITGB3, ITGB7, JAK1, JAK3, KCNJ10, KDM1A, KDR, KEL, KIF17, KIF2C, KIT, KLF6, KRT18, LACRT, LCK, LEPR, LGALS3BP, LGMN, LHCGR, LIPC, LIPE, LRIF1,
LRRK1, MACROH2A1, MADCAM1, MAP1LC3A, MAP3K5, MAP3K7, MAPK1, MAPK14, MAPK3, MAPKAP1, MAPRE1, MASP1, MC2R, MC4R, MGP, MMP14, MMP2, MMP9, MPL, MTERF1, MTM1, MTMR3, MTNR1A, MTNR1B, NAMPT,
NCF1C, NEDD8, NEWENTRY, NFATC1, NFKB1, NPY1R, NUPR1, OXSR1, P2RY2, P4HTM, PAEP, PANK2, PCSK1, PDCD4, PDE4A, PDGFRB, PEAK1, PGR, PHF8, PIK3CG, PLAU, PLD2, PLTP, PML, POU2F1,
PPARGC1A, PPFIA1, PPM1L, PPME1, PPP1R14A, PPP2CA, PRKAR1A, PRKCQ, PRKCZ, PRMT1, PRTN3, PTEN, PTGES2, PTH, PTMA, PTP4A3, PTPN11, PTPN23, PTPN6, PTPRE, PTPRS, RAB13, RAB28, RAB6B, RAP1A,
RAP1GAP, RB1, RELA, REN, RETN, RHO, RHOH, RNASEH1, RNF146, ROR2, RPS6KA3, RUNX3, RUVBL2, RYK, S100A12, S100A8, S100A9, SAG, SCP2, SCPEP1, SELE, SERPINA1, SERPINA5, SERPINB5, SERPINC1,
SGK1, SGTA, SHARPIN, SIRT6, SKI, SLC12A2, SLC12A5, SLC19A1, SLC1A3, SLC23A2, SMCHD1, SMN2, SOCS1, SOD1, SPAST, SPINT1, SRC, ST14, ST3GAL5, STAM, STAT1, STAT3, STAT5B, STAT6, STIM1,
STK11, STS, TASP1, TCF23, TERT, TEX14, TFPI2, TGS1, TJP1, TMPRSS4, TNFSF13, TNFSF13B, TNNT2, TOMM70, TOP1, TP53, TP53INP1, TPI1, TPSAB1, TRIB1, TSHR, TYMS, UBXN2A, UGDH, UGT1A1,
ULK4, USP21, VASP, VCAM1, VCL, VDR, VEGFA, VIPR2, VWF, WEE1, WNT5A, WRN, WWP1, YBX3, ZBTB16, ZNF148

Gene set: inactive
